# XPA (XPA, DNA damage recognition and repair factor)

Organism: Homo sapiens
Source: ChEA3 tissue library, other lower GI
Content: genes co-expressed with the factor in samples of this tissue

Co-expressed genes (300):
DYNC2LI1, ARL14EP, TRNT1, AACSP1, DHX36, KRABD5, POLR3F, ORC2, GLMN, ATG4C, C4orf33, ZNF326, NOC3L, SYCP2, ASB4, THOC2, CDKL3, TAS2R20, ZNF630, U2SURP, TMEM267, CEP290, ZNF501, NAA16, FERRY3,
RWDD4, SMC6, CWC22, PRPF40A, EFCAB7, SEPTIN14, AC007000.10, RP11-474D14.2, CDC37L1, ZNF680, RP13-210D15.8, TAS2R14, ZNF100, ETAA1, SUV39H2, ZNF682, CATSPERE, PMS1, TGDS, PCDHB14, SCAF11, MICU3, CARNMT1, CEP85L, BBS7,
WDR5B, NUP35, XRCC4, FAM76B, KLHL7, FGFR1OP2, PDE6C, PHF6, ZFP69, AC008914.1, SREK1, PCDHB12, ZNF107, TAF5, KBTBD6, CTAGE7P, ARL6, SPDYA, RNFT1, SLC22A16, TRMT11, ZBED8, CRYZP1, ZNF577, MRPL42,
RP11-586E1.1, RP11-678L1.1, TDRD6, INSL4, CTD-2623N2.3, PHIP, RP11-526D8.11, TRIM13, ZNF225, AL596220.1, RBM45, NR2C1, TAF2, OTUD6B, ZNF781, RFXAP, ZNF197, LRRC40, SLC25A32, ST8SIA5, CTC-325H20.7, TMEM135, SNRNP48, FRRS1, SWT1,
ZNF181, ZFYVE16, CTD-2561J22.2, AEBP2, CEP57L1, DUS4L, FBXO22, ZNF92, CCDC82, JMY, PEX3, RP3-468K18.6, TUBE1, MTMR7, RIOK2, TTC32, ALG6, GPRASP3, ELOCP19, ZUP1, SLC68A2P, ZFP1, ERGIC2, ATRX, ZNF569,
CLK4, EMC2, CARF, DCAF17, RP3-382I10.7, ZNF572, GPLD1, ZPBP2, RFTN2, CDH12P2, LECT2, ZNF93, EIF4E, KLHDC1, CEP83, STAM2, RP11-110I1.5, KRR1, POLE2, ING3, EXOC1, CTA-246H3.11, ZNF732, PRIMPOL, DPY19L1P1,
CNEP1R1, MRE11, BNIP3P26, DYNLT2, ANKRD46, IFT25, SOCS4, AC026348.1, MIER1, VCPKMT, PCDHB13, GNPDA2, RP11-210N13.1, CHORDC1, ZNF502, CTC-493P15.2, AC079753.4, KIAA1586, GTPBP10, CBR4, AL354822.1, RUFY2, ZNF660, ZNF257, TRIM23,
CTDSPL2, DNAAF2, RUFY3, MTX3, LIN7A, LRRC39, NXT2, ZMYM5, BNIP3P17, PNISR, TRIM60P18, AC069282.6, ARL13A, NFYB, HAUS3, GCFC2, EEF1AKMT3, KLHL28, FPGT, ZBTB6, RPE, SPATA2P1, SIKE1, SLC10A5, PTCD2,
DBF4, PPM1K, ZNF260, RP11-64D22.1, UBE2V2, G2E3, PEX12, CALM2P2, TCERG1, ZBTB26, RP11-397J20.1, OSTCP1, RP11-724O16.1, GPALPP1, RP11-192M23.1, ERI1, RP11-255H23.5, PSMC6, GLIPR1L2, ABCA11P, CTD-2062F14.2, RP1-290F12.3, E2F6, CCNT2, ZCWPW2,
RRH, PPP4R1L, THAP5, PARPBP, VAMP4, EED, ARID4A, ZNF721, EIF4EP1, C5orf24, BIVM, ZNF726, ANKRD49, TEX30, IFT81, AC008746.5, CNOT7, MBLAC2, TRA2B, B3GAT2, RP11-536L3.4, MIS18BP1, TLCD5, TIMM9P2, EIF1AX,
PMP2, FZD3, DAAM1, ZNF624, ALG10B, RP11-611L7.2, RP11-517P14.7, SOCS5P4, BEND6, ZNF354C, TRDMT1, ZNF37BP, ANGEL2, ZNF727, IMPG1, MFSD8, IFT80, RFX3, CHIC1, ZNF678, TEX35, GEN1, MTERF3, ALKBH8, ATP6AP1L,
DCD, POLI, WHAMMP2, FBXO45, VN1R83P, ZNF833P, AMER2, NAALAD2, B3GALNT1, PCGF6, CYP27C1, POLR2KP1, ZNF709, MTND5P28, KRR1P1, ZNF354A, SRSF10, PCDHB4, SYNCRIP, BCLAF1, N4BP2L2, CCNJ, PPM1L, DIMT1, GGNBP1
